GO term: IRE1-RACK1-PP2A complex
Species: Canis lupus familiaris
Database: Gene Ontology annotations
Description: A protein complex consisting of IRE1 (Inositol-requiring enzyme-1), RACK1 (Receptor of activated protein kinase C 1, GNB2L1) and PP2A (protein phosphatase 2A). RACK1 acts as an adaptor to bridge an interaction between IRE1 and PP2A.
Identifier: GO:1990630
Parent terms: is a protein-containing complex
Aspect: cellular component
Evidence codes: IEA electronic annotation

Genes annotated directly (1):
- ERN1 (endoplasmic reticulum to nucleus signaling 1): part of, IEA
